Organism: Rattus norvegicus
Source: Rat Genome Database disease ontology annotations
Evidence codes: ISO sequence orthology

Genes annotated directly (1):
- Bbs2: ISO from ClinVar PMID:11285252

Disease: Bardet-Biedl Syndrome 1/2, Digenic
Identifier: DOID:9003383
Parent terms: is a Bardet-Biedl syndrome 1; is a Bardet-Biedl syndrome 2
